Organism: Mus musculus
Source: Mouse Genome Informatics, Mammalian Phenotype annotations of single-gene genotypes

Genes whose perturbation gives this phenotype (21):
- Psip1 (PC4 and SFRS1 interacting protein 1): Psip1<Gt(betageo)1Hgs>/Psip1<Gt(betageo)1Hgs> PMID:16980622
- Hcfc1 (host cell factor C1): Hcfc1<em1Poche>/Y PMID:35013307
- Tgif1 (TGFB-induced factor homeobox 1): Tgif1<tm1.1Caw>/Tgif1<tm1.1Caw> PMID:23459932
- Wdr19 (WD repeat domain 19): Wdr19<twto>/Wdr19<twto> PMID:22228095
- Csgalnact1 (chondroitin sulfate N-acetylgalactosaminyltransferase 1): Csgalnact1<tm1.1Migar>/Csgalnact1<tm1.1Migar> PMID:30459452
- Frem2 (Fras1 related extracellular matrix protein 2): Frem2<my>/Frem2<my>
- Kmt2a (lysine (K)-specific methyltransferase 2A): Kmt2a<tm2(MLLT3)Thr>/Kmt2a<tm2(MLLT3)Thr> PMID:16551973
- Gusb (glucuronidase, beta): Gusb<tm1Sly>/Gusb<tm1Sly> PMID:12403825
- Nog (noggin): Nog<tm1Amc>/Nog<tm1Amc> PMID:16712836
- Ddr2 (discoidin domain receptor family, member 2): Ddr2<m1Anu>/Ddr2<m1Anu>
- B3glct (beta-3-glucosyltransferase): B3glct<tm1.2Nari>/B3glct<tm1.2Nari> PMID:31600785
- crf6: crf6/crf6 PMID:12955145
- Spred1 (sprouty protein with EVH-1 domain 1, related sequence): Spred1<tm1Hiin>/Spred1<tm1Hiin> PMID:15630138
- Fgfr2 (fibroblast growth factor receptor 2): Fgfr2<tm4Lni>/Fgfr2<tm4Lni> PMID:15316116; Fgfr2<tm4Lni>/Fgfr2<+> PMID:15316116; Fgfr2<tm1Schl>/Fgfr2<+> PMID:17132737
- Ankrd11 (ankyrin repeat domain 11): Ankrd11<Yod>/Ankrd11<+> PMID:17986521
- frg: frg/frg
- Fbxo11 (F-box protein 11): Fbxo11<Mutt>/Fbxo11<+> PMID:17035249; Fbxo11<Mutt>/Fbxo11<Mutt> PMID:17035249; Fbxo11<Jf>/Fbxo11<Mutt> PMID:17035249
- Rdns: Rdns/Rdns<+> PMID:26234751
- Ltbp3 (latent transforming growth factor beta binding protein 3): Ltbp3<blfc>/Ltbp3<blfc>
- Alx1 (ALX homeobox 1): Alx1<tm1Crm>/Alx1<tm1Crm> PMID:8673125
- Eef1a2 (eukaryotic translation elongation factor 1 alpha 2): stn/stn

Phenotype: short face
an abnormally decreased height (length) of the face
Identifier: MP:0030066
Synonyms: decreased face height; decreased face length; decreased vertical dimension of the face; reduced face height; reduced face length; short faces
Parent terms: is a small face
